Disease: spermatogenic failure 59
Species: Mus musculus
Database: Alliance of Genome Resources disease annotations
Description: A spermatogenic failure that is characterized by male infertility due to nonobstructive azoospermia that has material basis in homozygous or compound heterozygous mutation in the TERB2 gene on chromosome 15q21.1.
Identifier: DOID:0112357
Synonyms: SPGF59
Parent terms: is a autosomal recessive disease; is a spermatogenic failure; is a azoospermia
Evidence codes: IEA electronic annotation

Associated genes (1):
- Terb2 (telomere repeat binding bouquet formation protein 2): implicated via orthology, IEA based on TERB2 (Hsa)
